# SF126-central nervous system

Organism: Homo sapiens
Source: Enrichr library Achilles fitness
Set type: genes whose shRNA knockdown changes the fitness of a cancer cell line more than in other lines
Resource: http://www.broadinstitute.org/achilles

Fitness increased (156):
RNF149 RBM25 KRT1 TACC3 ELF5 ALG12 DHH SUZ12 SHLD2P1 RNF130 COX8A CCR7 SHLD2P3 TFAP2E ITGB4 NSMCE1 AGBL3 HTR1D CPA6 RNASEH2A RAB22A KAT6A CYP2C9 PLCD3 MED19
RBM10 NR2F6 TSPO DRD4 TRPC3 MLC1 LY75 PTGER1 BRD8 ZBTB18 ZNF79 UTP4 SRRM1 RAB43 EIF2S2 GTF2IRD2 ADGRD2 QARS TAF2 GTPBP3 SMAD2 DPF2 ABCC13 PBX2 CACNA1F
COX4I1 NPHP4 GTF2IRD2B SYT9 OR51V1 LOC390705 OPN1MW2 SHC4 NECAB2 GRIK3 MARK3 CCT5 DNASE1L2 ADORA1 SMC1A PPP2R3B PRPF38B ENO1 ZNF45 OXSM GUK1 EIF2B3 KLK1 DTD2 RASGRP3
CAND1 MORC3 PCDHB9 MTCH2 ARHGDIG DYNC1H1 PMM1 BTF3P11 DNAJB12 HNRNPA0 PEX1 WNT4 TARBP1 POLR2C CX3CL1 CSE1L EFHC1 ZRANB2 SUPT6H CARS1 BHLHE22 ITGA4 USP40 UBE2J2 GRM8
SGCB PCSK6 VCP ZKSCAN4 ADAM23 AP2S1 ACTN4 MAX IL9R GDF10 TPCN2 CENPF ITPK1 CYP17A1 LCN15 HOXA10 LIMD1 FZD9 SHLD2 CELA2B ADGRE3 OLIG3 SQOR PLPP4 PTGER3
UBE2I TRRAP RNASET2 VPS37A GTF2IRD2P1 HES4 NUB1 TAF8 SCRT1 PSMA7 OPN1MW TAS2R9 PKM SNRPC HMGB1 KLK4 OIP5 CP SMARCA4 SRP19 SEMA6D FOXK2 IDH1 CFD ATP1A1
MICU1 DHPS TNK2 ZNF146 DDX19B MED14

Fitness decreased (44):
UMODL1, CD47, PPP1R12A, HSDL2, SLC39A10, MAGI1, CALML5, GUCY2C, ITGAV, CENPU, IGFBP5, EED, CPAP, CHST12, ARID1B, KRT6A, THRB, GPX4, ARL3, BRWD1, B3GNT5, TPST2, CALML4, GATA6, PDE6B,
PCDHAC1, RABIF, SLC10A6, NDUFAB1, EBAG9, ARL1, CACNG2, RGL4, NME1, PGF, PRDX6, SLC37A1, MICU3, PDCD1, PRDX1, TP53, SLC25A40, IL17A, EFEMP1
